M2 macrophage, Breast, Breast Cancer
Homo sapiens, CellMarker 2.0

Cell Ontology: CL:0000890
Papers: Tuning the Tumor Myeloid Microenvironment to Fight Cancer. Frontiers in immunology 2019 (PMID 31402908) | lncRNA and breast cancer: Progress from identifying mechanisms to challenges and opportunities of clinical treatment. Molecular therapy. Nucleic acids 2021 (PMID 34589282) | Spatial deconvolution of HER2-positive breast cancer delineates tumor-associated cell type interactions. Nature communications 2021 (PMID 34650042)
Tissue: Breast
Condition: Breast Cancer

Marker genes (7):
- MRC1 (mannose receptor C-type 1): reported as CD206; review (PMID 34589282)
- CXCL10 (C-X-C motif chemokine ligand 10): experiment (PMID 34650042)
- CD163 (CD163 molecule): review (PMID 34589282)
- MARCO (macrophage receptor with collagenous structure): experiment (PMID 31402908)
- CCL3 (C-C motif chemokine ligand 3): experiment (PMID 31402908)
- NRP2 (neuropilin 2): experiment (PMID 31402908)
- CD276 (CD276 molecule): experiment (PMID 31402908)
